# GO0051549 positive regulation of keratinocyte migration

Organism: Homo sapiens
Source: miEAA, miRWalk GO mature

microRNAs (17):
hsa-miR-204-5p hsa-miR-132-3p hsa-miR-98-5p hsa-miR-126-5p hsa-miR-335-5p hsa-miR-23a-3p hsa-miR-20a-5p hsa-miR-373-3p hsa-miR-21-5p hsa-miR-192-5p hsa-miR-194-5p hsa-miR-215-5p hsa-miR-126-3p hsa-miR-451a hsa-miR-338-3p hsa-miR-155-5p hsa-miR-26b-5p
